# histidinol-phosphatase activity

Organism: Aspergillus nidulans FGSC A4
Source: Gene Ontology annotations
Aspect: molecular function
Evidence codes: IBA biological aspect of ancestor; IEA electronic annotation

Catalysis of the reaction: L-histidinol phosphate + H2O = L-histidinol + phosphate.

Genes annotated directly (1):
- ANIA_07044 (histidinol-phosphatase): enables, IBA; IEA

Identifier: GO:0004401
Parent terms: is a phosphatase activity
